# 2310035C23Rik

Organism: Mus musculus
Source: miEAA, miRTarBase mature

microRNAs (1):
mmu-miR-26a-5p
